Gene list: Epithelial cell:Ovary
Species: Homo sapiens
Database: Enrichr library CellMarker Augmented 2021
Set type: marker genes of a cell type
Resource: http://biocc.hrbmu.edu.cn/CellMarker/

Genes (9):
CLDN4, FOLR1, OCLN, KRT18, EPCAM, KRT19, DSP, CD24, CDH1
